Organism: Homo sapiens
Source: Enrichr library PFOCR Pathways 2023
Set type: genes read from a pathway figure of a published paper
Resource: https://pfocr.wikipathways.org/

Genes (36):
AKT1, ARAF, AXL, BAD, BAX, BCL2, BCL2L1, BRAF, EGF, EGFR, EIF4E, ERBB3, FGF2, FGFR3, FOXO3, GAB1, GAS6, GSK3B, HGF, HRAS, IGF1R, IL6, JAK1, KRAS, MET,
MTOR, PDGFRA, PIK3CA, PRKCA, PTEN, RPS6, SHC1, SOS1, STAT3, TGFA, VEGFA

Gene list: PMC6970952 F3
Study: PMC6970952
